Disease: Progressive Familial Intrahepatic Cholestasis 12
Species: Homo sapiens
Database: Rat Genome Database disease ontology annotations
Description: A disease characterized by neonatal-onset jaundice and conjugated hyperbilirubinemia, associated with intense pruritus. Caused by homozygous or compound heterozygous mutation in the VPS33B gene on chromosome 15q26.
Identifier: DOID:9001910
Synonyms: CHOLESTASIS, ISOLATED LOW-GGT; PFIC12
Parent terms: is a progressive familial intrahepatic cholestasis
Evidence codes: IAGP association of genotype and phenotype

Genes annotated directly (1):
- VPS33B (VPS33B late endosome and lysosome associated): IAGP from ClinVar; IAGP from OMIM; IAGP from ClinVar PMID:15052268; 1 more
